# posttransplantation diabetes mellitus (ptdm)

Organism: Homo sapiens
Source: Harmonizome dataset GAD Gene-Disease Associations
Set type: disease
Association: gene-disease associations curated from genetic association studies
Measurement: genetic association by data aggregation from genome-wide association and other genetic association studies

disease cluster belonging to disease group metabolic (Genetic Association Database)

Genes (7):
CDKAL1, CDKN2A, CDKN2B, HHEX, KCNQ1, SLC30A8, TCF7L2
